Transcription factor: CEBPZ (CCAAT enhancer binding protein zeta)
Species: Homo sapiens
Database: ChEA3 tissue library, all tissues
Content: genes co-expressed with the factor in samples of this tissue

Co-expressed genes (300):
TMEM244, FNDC9, PHF20, SLC35B3, RPL35AP35, PPP1R2P6, PPFIA1, USP44, POLR1E, NPM1, ARAP2, L1TD1, HHLA1, SLC7A5P1, EIF4EBP2, RPL35AP32, RP11-449H3.2, PMPCB, POLR3G, ABCE1, PRPF40A, TRAV8-6, ECPAS, TERF1, RAN,
ZFP42, HSPD1, MRTO4, RPL39L, SLC16A1, RP11-240B13.2, MSH2, MLLT10P1, G3BP1, AP000866.1, SSB, RPL7L1P9, TFAM, UTP20, RPS4XP15, TRIM71, UGP2, IKZF3, DDX21, XRCC5, VRTN, WDR43, ESF1, SEPHS1, INTS13,
GNL3, SINHCAF, SPDYE17, CTAGE11P, UBE2NP1, AC006026.9, EEF1E1, JARID2, GPATCH4, HNRNPA2B1, PAICS, PUM3, RPF2, DDX18, NOP58, AC064836.3, DCAF13, ABHD12B, NANOG, TNFRSF9, LIN28A, RTRAF, MRPL50, PAK1IP1, AC067945.3,
ATIC, WDHD1, DNMT3B, APELA, CNMD, SETP2, RRP1B, CCL4, CRIPTO, RBMXP4, PPAT, HELLS, SET, C13orf42, U2SURP, PHC1, BUB3, AASS, NASP, SLC7A3, MRPL39, HMGB3, SERBP1, LDHB, JADE1,
CSE1L, RFC3, FBXW2, MPHOSPH10, POU5F1, EIF1AX, DSCC1, GAPDHP22, GINS1, GAPDHP20, ANKRD18CP, SSBP1, PSIP1, RP11-449H3.1, KIF20B, SYNCRIP, RP11-550C4.4, PSMA4, CYP2S1, EEF1B2P5, RIF1, NUDT15, CCT5, TTK, TOMM5,
IMPA1P1, IGF2BP3, SNRPD3, NLN, TARS1, BUB1B, LYAR, LARP7, LIN28B, EIF2S2P4, SLIRP, HSP90AB1, WDR12, DPPA4, CDC6, PRDM14, MTHFD2, SUPT16H, DHX36, TSR1, BCCIP, ADNP2, NDC1, DHX35, OSTC,
ACTR6, ZBED2, VRK1, NAE1, SNRPD1, ADSL, CCT4, LTV1, EXOSC9, CDC123, RSL1D1, PPP1CC, PDE4D, LRPPRC, SKA3, CCT6A, EPRS1, ZSCAN10, PSMA2, LARS1, BRIX1, CDC25A, CCT8, SNRPG, SNRPF,
MIS18A, RRAS2, ZNF281, FZD7, POMP, TIMCC, MAD2L1, HNRNPC, TNIP3, CDV3, TMX1, ADH5, HSPE1, PODXL, PSAT1, SMC3, ORC1, LARP4, SNRPA1, CDCA7, UTP25, RP4-675G8.3, SRPK1, ERCC6L, GTPBP4,
NOC3L, RP11-443F16.1, EIF3E, RP11-612J15.3, AMD1, ARHGAP11A, CHEK1, RRAGC, BLM, NR6A1, MCM4, LSM3, FIBP, PSMA3, SUMO1, ERVMER34-1, NAA50, MDN1, VASH2, NAA15, HMMR, RBPMS2, HMGB1, RSL24D1, DNAJC2,
SEMA6A, RARS1, WDR3, BATF3, KNOP1, HSPA9, IPO5, URI1, HEATR1, TATDN1, NARS1, NOP10, TRMT10C, NOLC1, CKS1B, ABRACL, MCM3, XPO1, DKC1, THOC1, RAB2B, CCNA2, RPL35A, TENT5B, CRIPTO3,
SF3B6, SDAD1, PLAGL2, ZNF121, BUB1, GULP1, NLGN4X, TOMM22, UMPS, CDCA2, EPHA1, TMED11P, RPL22L1, CTC-535M15.1, CCNB1, LYPLA1, BCAT1, CYCS, PSMD11, NOL11, CD69, TMEM167A, EIF3M, RP11-219I21.1, H2AZ1,
PDCD11, CDYL, MRPL21, LAMC3, PARP1, FBXO5, TXLNG, SLC39A10, RAD51AP1, GART, PRDX1, TMA16, MTA3, POLR2K, EIF2S2, POU5F1B, ILF2, CENPU, TCF7L1, COX6B1P4, NUP54, RP11-15B17.2, ZIC5, MRPL47, TET1
